Organism: Homo sapiens
Source: Harmonizome dataset GO Molecular Function Annotations 2015
Set type: molecular function

Genes (25):
YKT6, ZDHHC1, ZDHHC11, ZDHHC11B, ZDHHC12, ZDHHC13, ZDHHC14, ZDHHC15, ZDHHC16, ZDHHC17, ZDHHC18, ZDHHC19, ZDHHC2, ZDHHC20, ZDHHC21, ZDHHC22, ZDHHC23, ZDHHC24, ZDHHC3, ZDHHC4, ZDHHC5, ZDHHC6, ZDHHC7, ZDHHC8, ZDHHC9

Gene list: protein-cysteine s-palmitoyltransferase activity
Catalysis of the transfer of a palmitoyl group to a sulfur atom on the cysteine of a protein molecule. (Gene Ontology, GO_0019706)
Link: http://amigo.geneontology.org/amigo/term/GO:0019706
